# guanine/thymine mispair binding

Organism: Homo sapiens
Source: Gene Ontology annotations
Aspect: molecular function
Evidence codes: IDA direct assay; IEA electronic annotation; IMP mutant phenotype

Binding to a double-stranded DNA region containing a G/T mispair.

Genes annotated directly (3):
- MLH1 (mutL homolog 1): enables, IEA
- MSH2 (mutS homolog 2): contributes to, IDA PMID:11809883; IDA PMID:8942985; IEA | enables, IMP PMID:16713580
- MSH6 (mutS homolog 6): contributes to, IDA PMID:11809883; IDA PMID:8942985; IEA

Shown not to apply (1):
- MSH3 (mutS homolog 3): enables, IDA PMID:11809883

Identifier: GO:0032137
Synonyms: G/T mispair binding; T/G mispair binding; thymine/guanine mispair binding
Parent terms: is a mismatched DNA binding
